Organism: Mus musculus
Source: Enrichr library MGI Mammalian Phenotype 2017
Set type: genes associated with a phenotype

Genes (12):
- Bloc1s6 (biogenesis of lysosomal organelles complex-1, subunit 6, pallidin)
- Edn3 (endothelin 3)
- Fig4 (FIG4 phosphoinositide 5-phosphatase)
- Gpr143 (G protein-coupled receptor 143)
- Hps4 (HPS4, biogenesis of lysosomal organelles complex 3 subunit 2)
- Kit (Kit proto-oncogene receptor tyrosine kinase)
- Lyst (lysosomal trafficking regulator)
- Myo5a (myosin VA)
- Pmel (premelanosome protein)
- Slc24a5 (solute carrier family 24, member 5)
- Tyr (tyrosinase)
- Vps33a (VPS33A CORVET/HOPS core subunit)

Gene list: MP:0005075 abnormal melanosome morphology
